# Focal Facial Dermal Dysplasia 4

Organism: Rattus norvegicus
Source: Rat Genome Database disease ontology annotations
Evidence codes: ISO sequence orthology

Genes annotated directly (1):
- Cyp26c1 (cytochrome P450, family 26, subfamily C, polypeptide 1): ISO from OMIM; ISO from ClinVar PMID:23161670

Identifier: DOID:9000763
Synonyms: CYP26C1-RELATED CONDITION; FFDD4; FOCAL FACIAL DERMAL DYSPLASIA TYPE IV
Parent terms: is a Focal Facial Dermal Dysplasia
